# interleukin-22-mediated signaling pathway

Organism: Homo sapiens
Source: Gene Ontology annotations
Aspect: biological process
Evidence codes: IEA electronic annotation

The series of molecular signals initiated by interleukin-22 binding to its receptor on the surface of a target cell, and ending with the regulation of a downstream cellular process, e.g. transcription.

Genes annotated directly (2):
- IL22RA1 (interleukin 22 receptor subunit alpha 1): involved in, IEA
- IL22RA2 (interleukin 22 receptor subunit alpha 2): involved in, IEA

Complexes and other annotated entities (1):
- Interleukin-22 receptor-ligand complex: involved in, IEA

Identifier: GO:0140865
Synonyms: IL-22-mediated signaling pathway; interleukin-22-mediated signalling pathway
Parent terms: is a cytokine-mediated signaling pathway
